Organism: Candida tropicalis MYA-3404
Source: Gene Ontology annotations
Aspect: molecular function
Evidence codes: IEA electronic annotation

Genes annotated directly (2):
- ACS1 (acetate--CoA ligase 1): enables, IEA
- ACS2 (acetate--CoA ligase): enables, IEA

GO term: AMP binding
Binding to AMP, adenosine monophosphate.
Identifier: GO:0016208
Parent terms: is a adenyl ribonucleotide binding; is a anion binding; is a cation binding
